SNU-638
Homo sapiens, Harmonizome dataset Klijn et al., Nat. Biotechnol., 2015 Cell Line Gene Expression Profiles

Human gastric cancer cell line. (BRENDA Tissue and Enzyme Source Ontology, BTO_0003478)

Set type: cell line
Association: gene-cell line associations by differential expression of gene across cell lines
Measurement: gene expression by RNA-seq

High expression (706):
PRICKLE2, MTAP, RNF25, SYTL2, ZNF142, HSPE1, COPS7B, HSPE1-MOB4, PDZD8, PSMD6, HSPD1, AKAP12, LMO7, ASB1, CPOX, ASNSD1, INO80D, IFT54, NT5C3B, KLHL18, FEZ2, KAT2A, KIF9, ZDHHC2, THAP4,
GPATCH8, ING5, CCDC150, MTA2, GLS2, NOL9, FDXR, ZNF121, POLR1B, FBXO36, SAAL1, PAFAH1B2, WDR12, GINS4, KLC2, CHORDC1, MED17, SNORD55, RRN3, BLTP2, STIP1, SAC3D1, NDUFS1, MYO19, RAC3,
CHUK, HSPA4L, FBXO22, FBXO22-AS1, NOP58, ANO7, ARHGAP29, ATG4B, DDB1, HOXB3, NPHP1, WRAP73, TNFRSF10C, LIN7C, THRAP3, TRIP12, MORN4, RPE, RRM2B, C2orf69, PMS1, NUP85, PSMC3IP, CDCA5, CRLF3, RPUSD4,
PSMD6-AS2, BMP2K, HSPA8, PAQR3, UBE2F-SCLY, MOSMO, SNORD25, C11orf68, CAPRIN2, SNORD14E, RSAD1, SLC4A7, NLE1, SLC23A3, NOL11, ALYREF, CHRNA10, AFG2A, NOC3L, DNAJC24, NFRKB, POLRMT, CAPN10, PGM5P2, SPAG5-AS1,
CGAS, SNORD14D, INTS5, PUM3, RFFL, SNORD14C, PLCD4, CLPB, GATD1, LRFN4, POLH, NUP50, CSNK1G1, AP2B1, RAD51L3-RFFL, CDK12, SSRP1, MYEOV, SUPT6H, DHX8, UTP18, KITLG, ZNF239, KLHL11, NPM3,
GNRH1, PABIR2, ATIC, FAR1, WDR75, TSPAN5, SNAPC4, MSH4, OTUB1, NUP98, MED1, STXBP4, SEMA3A, NCAPD3, MDM2, ZNF814, USF3, METAP1, MYH3, LTK, SNORA3A, TRA2A, IRS1, XRCC5, DDB2,
KRR1, ORC2, KLHL17, WDR74, ITPRID2, RPL22L1, QSER1, UTP20, DBF4B, KCNQ4, CLOCK, PMPCA, NXF1, MIRLET7BHG, HOXB9, L3MBTL2, ANKMY1, SNORD30, CBL, EI24, TAOK1, UTP6, NAP1L4, PGAM5, BCS1L,
CPSF7, HRAS, LOC100131262, GIGYF2, SNORA3B, DNAH7, FRAS1, SCLY, DDIAS, ARL6, STK36, RCC1, HSD17B1, PKN3, NMU, PIDD1, BRCA1, GLB1L2, AFAP1-AS1, MDN1, EXPH5, SLC18A2, THOP1, LYG1, RSKR,
SNORD26, RNF208, PLCB3, SKA3, TNRC6B, LMNB2, PHRF1, SPEF1, STK25, GIT1, CLSPN, PWP2, SNORD28, WDR4, GTF2H1, CLP1, NIF3L1, MMS22L, ZNF483, CELF1, SNORD29, SNHG1, POLR3G, C10orf95-AS1, SGO2,
PPP6R2, SMNDC1, ASCC3, ZC3H15, KANK3, ZNF202, DNAAF4, MAK16, PRPF19, MET, PPID, RAD51C, TBCD, NR2F1, DHX30, RNF169, SNAPC3, CEP95, AREL1, TIGAR, TASOR2, UBE4A, ZPR1, ANKRD13B, SPAG5,
LCA5, CKAP5, AEN, API5, PASK, ALG9, DUSP4, MASP2, PNPO, MTNAP1, FOSL1, TRMT11, RRP9, KANSL1L, IPO4, TM4SF19, C1QBP, TYW3, GOSR1, NME1, SDAD1, AP1S3, DDN, EIF4E, NAT10,
NUCLEOLIN, PRKD2, C10orf95, SLC25A22, SNORD22, ZBTB2, PDP1, METTL3, NDUFS3, UBASH3B, DHRS11, GTF3C3, TM4SF19-DYNLT2B, CCDC43, WDR19, GEMIN5, ERAL1, RRS1, ATG13, NF2, MPRIP, SGTA, COA7, MAIP1, ILKAP,
ACAD8, CAPRIN1, CIP2A, GRIN2C, CPNE7, SF3B1, ORMDL1, NME1-NME2, RPS6KB1, AGO1, DLAT, ZSCAN12P1, CSTPP1, PARD6G-AS1, GPN3, NAA40, NME2, PSME3, RFNG, MEN1, PIK3C2A, LOC100506562, NDUFA10, ZNF699, UTP15,
TCP11L1, NUP160, MALT1, CHADL, CREB1, SUGT1, ZNHIT3, DHX37, DCUN1D5, ZNF544, PARD6G, ZNF205, GNL3L, MRPL16, INTS2, ITGA2, SNORA1, C11orf58, PACRGL, ZNF195, EEF1B2, FASTKD2, FRMD8, LOC399491, DYNC2I2,
PSMD12, UBE2F, GEMIN4, MEX3D, FAM227A, LSM12, DNAJA1, NEK10, ATG2A, TMEM126B, DDX52, ALMS1, LAGE3P1, TSLIG3C, THAP12, EED, CCDC86, SNORA21, CYB5D1, ZNF791, DDX6, ZNF283, BMS1, NDUFAF8, ZNF557,
COPS8, LOC100294341, MIR1304, NAA15, CEP131, TSEN54, CFD, INTU, MT1E, UBA6, XPO7, LIF, LETM1, ARL17A, PDCD11, SLC68A1, SYNJ2, SNORD27, SLC75A1, DCAF1, ECT2, SNORD43, TAF6L, SNORD51, TMEM52,
MIB2, SNORD1C, TFAP2E, SLC25A17, TOR1AIP2, C2CD3, ACACA, AHSA1, TSSK2, CTR9, TRIM35, POTEF, HINFP, LOC100506544, MARK2, CEP135, RAD54L2, ZW10, HSP90AB2P, KIF18A, POLR1A, MLX, THOC5, TRIM37, RPL23AP53,
DPH7, RND2, ACAT1, DNAJC7, CFAP43, RIF1, NAV3, PHB1, LOC284009, ANKRD42, ABCA15P, GCLC, MAP3K14, CCT7, TNFSF4, AAMP, TSSC4, SNORD67, MED24, EEF1G, AGAP1, RAPGEF6, ALKBH8, MTRF1L, LOC100507053,
HSP90AB1, ZNF695, BCORL1, LINC00663, KIF3A, NUP58, PDE6D, ZGRF1, ZNF485, INCENP, AGBL2, SNORA40, TTC5, PPM1J, METTL16, KPNA6, KIF20B, ZNF165, NXN, SNORA57, TEFM, ZNF510, PGAP2, TNIP2, HIBCH,
SMCHD1, FNDC8, TRMT44, ARL9, TRIM59, RDM1, RBM19, E2F7, BCCIP, XPO4, BCLAF1, WDR18, COPRS, CFAP210, CCNI2, DNAJA4, LARGE2, MPP3, SRP68, ANKRD10-IT1, TOM1L1, NCBP3, C2CD2L, TCP1, BRSK2,
SNORD31, PCGF2, NR2F2, BOK, PSMD11, ELP1, MCMBP, KPNB1, SNORD5, MCIDAS, NUP188, BBS1, ZNF562, HPX, UBTF, NOCT, CC2D2B, TMEM33, LRGUK, CHMP2B, GRPEL1, PHLDA1, F2RL1, RFX3, GRIN1,
PRMT1, NF1, MACROD1, SLC7A11, CEP55, TTN-AS1, ELAC2, SPATA1, SOCS7, ABI2, SNORA67, CYP20A1, EZR, ANKRD27, MTMR4, PTDSS2, MRPL21, DDX42, EMSY, IRF7, STAB2, ZFTA, MOSPD1, LTV1, USP2-AS1,
GUCA1B, RASGRF2, CWC25, CASC3, POFUT3, SNORD4B, ARHGAP12, FAAP100, ANKFY1, EXOSC9, CTXN1, NUDC, CILP2, SLC5A4, SACK1G, ZGLP1, HIGD1B, FRMD5, LOC646021, ARMC7, GTPBP4, CCNG1, ITGB1BP1, FHL2, SRSF1,
NCKIPSD, TWNK, VPS51, MRPL44, RHOBTB3, ZNF833P, WDR43, SPTY2D1, B3GNT4, MRPL49, PLEKHG5, GOSR2, DGKH, TBL3, PAICS, AP2A2, PTPMT1, BBC3, ADAP2, SF3B2, ZC3H14, LOC257396, CMBL, MRPL38, ZNF440,
CEP170, PSMD1, USP24, MCM10, FOXK2, SMYD5, DGKZ, RBM4B, RGS14, PRAG1, CRYBB2P1, WDR90, MRPL45, RPUSD1, POLR1E, STIM2, PPP6R3, ERCC1, SNORD20, MYADM, LOC692247, PROZ, ARFGAP2, HJURP, OSBP,
ZFP91-CNTF, ZNF587B, ERCC3, ZNF10, DNLZ, RABGGTB, LIG1, EIF3F, UBXN1, PIGK, KBTBD4, SNORA52, ZNF749, LRRC37A4P, RNF123, CTDP1, LCOR, CDC45, RNF40, DHDH, NOM1, CARM1, USP46, TCF7L2, FBXO44,
PNPLA6, SDHB, ZNF805, FAS, EIF5A, ARHGAP44, CATSPERZ, DRAP1, NSUN2, FTSJ3, DOHH, TOB2, CNOT9, BUD13, HELLS, ESRRA, KHSRP, PDCD2L, STAMBPL1, TRAP1, RAP1GDS1, MAD2L1, ATAD5, SNORD32A, SLC25A19,
POLR3E, DEAF1, NPAT, NT5DC3, MLLT6, STOX1, EIF4A1, TAF1D, FOXN2, SMG8, ZFR, PSPC1, SETD4, KLHL5, ZNF488, MRPL4, CEP89, VMP1, RBM27, CACTIN, RNF215, SCAI, DAZAP1, PNN, ATXN7,
ZNF8, TYW5, FSD1L, ASIC1, MPHOSPH8

Low expression (534):
SETD3, LOC654342, ZNF567, ARAF, RBL2, ZNF223, ZMYND8, OSER1-DT, ZNF461, MMAA, ATRAID, ZNF615, ATP6V0E2, EXOC4, MTX1, SLC16A6, ST3GAL4, COG2, BRD7, SNX17, SYN1, DNAJC27-AS1, GSEC, MTERF1, LEMD2,
FCRLB, TTYH1, LRIF1, EID1, ATP6AP1, MARK3, NBEA, UGP2, RING1, SLC36A4, SCOC, SPAG16, TPST1, ZBTB10, DUSP5, FLJ42351, ARHGAP4, NICOL1, LINC01023, SYNGR1, COA8, EPM2AIP1, H3P6, DEPP1, COMMD10,
PDE2A, LOC100652758, PCED1B, PRKAR2B, NUP210, TSC22D3, PPP1R3D, HLTF, ACP5, SHC4, CHIC1, SKIC3, RASSF2, FNBP1, RECK, MTM1, TCF7L1, SLC2A1-DT, CBY3, ECH1, NR4A2, C8G, PPP2R5C, MLH1, NCSTN,
ATP1A3, AMPD3, ZNF141, MMAB, IFT70A, KIDINS220, ANXA9, TMCC3, KRIT1, PLEKHH2, RGL3, GXYLT2, ZMIZ1, HSF2BP, ZC3H10, APLN, IRF2BP2, CINP, METTL25B, WWC3, ARID5B, SHF, PDE4D, HLA-L, RDH12,
CCNK, GRK3, TMEM254, NFIL3, MFNG, DNM3, CERS4, CYB5R1, RRAGD, ZNF134, DENND5A, ITFG1, SAMD14, TNXB, SEC63, SEMA4A, MAGI2, SLC25A45, NPR1, CTDSP2, TLCD3B, MYEF2, TCEA2, MIR635, ZNF614,
ADSS1, BMF, CDH23, PIK3C2B, WDR25, GLT8D2, GTPBP10, EP300, UBE2E2, NUBPL, ZNF681, YPEL5, PAIP2B, ZNF512B, ATOSB, GNAL, ALPK3, IRS2, LRRC37A6P, COG5, P2RX5, INSIG1, LOC100288798, LPIN1, XPR1,
LIMS2, KLF7, PFKFB1, ZNF595, NHLRC4, MAP7D2, ELOVL5, MINDY1, COQ5, SHARPIN, TMSB4X, IFT70B, TIGD5, EMC3, CNIH3, MRPL53, GPAA1, DNASE1L1, LINC01176, FRMD4B, CSRNP1, UBE2H, ZFYVE21, HBP1, TINF2,
LARP6, GNG7, GEMIN8P4, MOCS3, ZNF28, PRAF2, DLGAP3, WIPI1, TRAFD1, MIR573, BLOC1S1, FAM184A, ARSG, OST4, VPS35L, ITPR2, ARPC5, NT5C2, MTHFR, DCAF6, PLB1, RHNO1, TMEM150C, JAK1, THAP7-AS1,
ATP2B4, RTL8A, RIT1, ANXA6, SLC12A5, WDR20, CHFR, IL6R, DIRAS1, MTRNR2L8, LOC100653137, SLC2A1, PCLO, VDAC1, CTSF, C1orf54, LINC01588, KCTD20, ARL4D, DNAH14, CHMP4B, RNF38, PRSS36, QKI, DYNC1I2,
HERPUD2, CPE, STOML1, ARHGDIB, BAG5, SLC25A13, SELENOP, ARHGEF25, CNTLN, ZNF830, POLD4, ERAP1, LOC100506499, NUDT4B, DBI, PATL2, HAP1, BLOC1S1-RDH5, KLC1, TPSG1, CUL5, TSPAN31, PCIF1, TMEM187, ZFAND5,
RTL8C, WNK1, SYNE3, COMMD7, PIK3R3, LINC01465, EIF4EBP2, HLA-A, SPG11, CABLES1, STMP1, KNOP1, MON2, MAPKAPK2, DDIT4, ADGRG2, TMEM230, CCDC152, LEPROT, WARS1, SHROOM2, CCDC167, LRP12, GAMT, RTL8B,
SLC11A2, BACH1, ARV1, MPP2, SLC30A3, JMJD4, MYL6, LOC100130093, SLC8A2, EVL, LOC145837, TAPT1-AS1, KIRREL3, LINC00963, BTG1, RMDN2, RASGRF1, DAD1, TMEM164, PJA2, CCDC159, PDLIM1, WNT9A, SOS2, STK40,
SLC22A1, APBB1, LOC653739, GRAMD1A, PIM1, CHMP2A, DTX3, LOC283887, COQ8B, SNAPIN, NRDC, PMM1, B4GALT1, LIMS1, CWC27, FBXO43, ZSWIM3, GLB1, QPRT, RNF10, WDR13, VESTAR, TSEN15, VLDLR, SHISAL2B,
CBX4, EMD, TMEM205, RNR2, RAPGEF3, PMF1-BGLAP, DYDC2, ESYT2, KRTCAP2, PRR29, TRIM9, FCMR, LOC391322, PTPN13, PTPN7, FOXN3-AS1, RNF19A, SH3TC1, ANAPC16, DNAAF9, TAGLN2, TPD52L1, SWI5, GSKIP, PCOLCE-AS1,
PRKAR2A-AS1, CCZ1, EIF2AK3, ARHGEF10, PPM1B, PIGB, SULT2B1, LOC400099, GGCX, CDNF, UNC50, SYCP2, ARHGEF26, DGCR2, RIN3, LINC03040, TMEM254-AS1, NACA4P, KLHDC2, C1QTNF6, LOC100506071, AKT1, DUSP1, NETO2, ZNF404,
CIBAR1, RBPJ, AMACR, ZBED5-AS1, SSR4P1, ZNF608, TMEM143, THOC6, TET1, CEP63, SLC35B2, ZNF34, MNS1, TMEM260, NEU1, NSMCE2, NRSN2, A4GALT, RIMKLB, STING1, ZNF726, MRPL42P5, C1QL3, LOC100506476, ZNF772,
RNF24, TMEM256, SCD, SLC12A2-DT, TAFAZZIN, WAC-AS1, LDAH, TXNDC9, GAB3, DNAJC12, B3GALT6, TRAPPC6A, DCBLD2, GFOD3P, NDUFAF3, CEBPB, OBSL1, ATP5MJ, RAPGEF4, RNA28S5, NDFIP1, CHST11, B4GALT7, TMEM86A, FAM217B,
ATP5MC2, EPOR, ADGRG1, NFATC1, IL11RA, SERPINE3, PMF1, MATN1, THAP7, BEX3, GABARAPL1, LRRC74BNL, C1QTNF3-AMACR, TRIM38, FNDC3B, TUFT1, ABHD16A, THEMIS2, FUZ, MTRNR2L2, CLIP1, LOC100147773, SHLD1, PRKACB, ATOX1,
TMX4, CALM2, MT-TF, INPP4B, MLF1, FAM3A, FRMD6-AS1, RNF181, RNASEL, COPS6, DLL3, ZBTB22, MIR4647, NIPSNAP2, WNT10B, ALG3, MDFIC, CARD6, XKR9, SURF1, ATL1, MYO1F, DRAM2, FABP3, ATG10,
OAS1, TCEAL8, PSMD10, EDEM3, APOBEC2, RMI2, PPIG, PSENEN, MUC20, RNF113A, GRIK5, LOC100132352, ALKBH3, H3-3A, TMEM185A, ASPNAT, VASH1, TMT1A, OSER1, TXNIP, PCDH12, UNC79, EML2, NEDD9, SLC35A4,
AGK, WDR1, EPAS1, CDCA4, ARHGEF4, ATG2B, MEF2D, HOMER2, RN7SK, PEDS1, BEST1, P2RX4, NBDY, GEMIN8, KBTBD7, KALRN, PPARA, PSMG3-AS1, CSRP1, HERC3, TTI1, SIAH2, STX1B, CPNE5, RBM20,
COG4, PAPOLA, CREB3L1, PABIR1, CYREN, VAMP4, UPB1, MSI1, TSPAN3
